Compound: secobarbital
Species: Homo sapiens
Database: DrugCentral

Targets (4):
- MMP9 (matrix metallopeptidase 9): pIC50 5.578; enzyme
- GABRG2 (gamma-aminobutyric acid type A receptor subunit gamma2): positive allosteric modulator; mechanism of action; ion channel
- GABRA1 (gamma-aminobutyric acid type A receptor subunit alpha1): positive allosteric modulator; mechanism of action; ion channel
- GABRB2 (gamma-aminobutyric acid type A receptor subunit beta2): positive allosteric modulator; mechanism of action; ion channel
